Disease: Hereditary Ovarian Carcinoma
Species: Homo sapiens
Database: DisGeNET, all sources
UMLS: C1333992
Class: Neoplastic Process

Score 0.1 to 0.3 (2):
- BRCA1 (BRCA1 DNA repair associated)
- BRCA2 (BRCA2 DNA repair associated)

Score below 0.1, mostly text-mined (12):
- TP53 (tumor protein p53)
- HRAS (HRas proto-oncogene, GTPase)
- NRAS (NRAS proto-oncogene, GTPase)
- RASSF7 (Ras association domain family member 7)
- PARP1 (poly(ADP-ribose) polymerase 1)
- CHEK1 (checkpoint kinase 1)
- COL11A2 (collagen type XI alpha 2 chain)
- HGF (hepatocyte growth factor)
- MET (MET proto-oncogene, receptor tyrosine kinase)
- PIK3CA (phosphatidylinositol-4,5-bisphosphate 3-kinase catalytic subunit alpha)
- RAD51D (RAD51 paralog D)
- TP53I3 (tumor protein p53 inducible protein 3)
